Curated Gene Ontology annotations of one organism
Evidence codes: EXP inferred from experiment; IDA direct assay; ISS sequence or structural similarity

IgE binding (molecular function, GO:0019863)
- P49370 (Hyaluronidase A): enables, IDA PMID:39591253
- Q5D7H4 (Inactive hyaluronidase B): enables, IDA PMID:39591253

hyalurononglucosaminidase activity (molecular function, GO:0004415)
- P49370: enables, IDA PMID:19896717

extracellular region (cellular component, GO:0005576)
- P49370: located in, IDA PMID:39591253
- P0C1Q8 (Mastoparan-V1): located in, EXP PMID:27104500
- Q5D7H4: located in, IDA PMID:16218950
- P0C1Q9 (Mastoparan-V2): located in, EXP PMID:12759486
- P49369 (Phospholipase A1): located in, EXP PMID:8828537

venom-mediated disruption of extracellular matrix in another organism (biological process, GO:0044523)
- P49370: involved in, ISS

Organism: Vespula vulgaris
